# autosomal dominant intellectual developmental disorder 19

Organism: Rattus norvegicus
Source: Rat Genome Database disease ontology annotations
Evidence codes: ISO sequence orthology

An autosomal dominant intellectual developmental disorder that has material basis in an autosomal dominant mutation of the CTNNB1 gene on chromosome 3p22.1.

Genes annotated directly (1):
- Ctnnb1 (catenin beta 1): ISO from OMIM; ISO from ClinVar PMID:23033978

Identifier: DOID:0070049
Synonyms: autosomal dominant mental retardation 19; autosomal dominant non-syndromic intellectual disability 19; CTNNB1-RELATED SYNDROMIC INTELLECTUAL DISABILITY; MRD19; NEDSDV; neurodevelopmental disorder with spastic diplegia and visual defects
Parent terms: is a autosomal dominant intellectual developmental disorder
